# peptide butyryltransferase activity

Organism: Macaca mulatta
Source: Gene Ontology annotations
Aspect: molecular function
Evidence codes: IEA electronic annotation

Catalysis of the reaction: butyryl-CoA + lysine in peptide = CoA + N-butyryl-lysine-peptide.

Genes annotated directly (2):
- EP300 (E1A binding protein p300): enables, IEA
- KAT5 (lysine acetyltransferase 5): enables, IEA

Identifier: GO:0140065
Parent terms: is a acyltransferase activity, transferring groups other than amino-acyl groups
Child terms with annotated genes: histone butyryltransferase activity (1)
